GO term: 5'-3' DNA exonuclease activity
Species: Aspergillus nidulans FGSC A4
Database: Gene Ontology annotations
Description: Catalysis of the sequential cleavage of mononucleotides from a free 5' terminus of a DNA molecule.
Identifier: GO:0035312
Synonyms: 5'-3' exodeoxyribonuclease activity
Parent terms: is a 5'-3' exonuclease activity; is a DNA exonuclease activity, producing 5'-phosphomonoesters
Child terms with annotated genes: single-stranded DNA 5'-3' DNA exonuclease activity (1); double-stranded DNA 5'-3' DNA exonuclease activity (1)
Aspect: molecular function
Evidence codes: IBA biological aspect of ancestor; IEA electronic annotation

Genes annotated directly (3):
- ANIA_10962 (DNA cross-link repair protein PSO2): enables, IBA
- ANIA_03035 (putative exonuclease): enables, IEA
- ANIA_00437 (putative DNA repair protein): enables, IBA

Further genes annotated to more specific terms (2):
ANIA_00141 ANIA_00730
